Compound: SNAP-8719
Species: Homo sapiens
Database: Probes & Drugs

Targets (10):
- ADRA1A (adrenoceptor alpha 1A): biochemical pActivity 5.69; cellular pActivity 5.23
- ADRA1B (adrenoceptor alpha 1B): biochemical pActivity 6.78; cellular pActivity 6.77
- ADRA1D (adrenoceptor alpha 1D): biochemical pActivity 6.08
- DRD2 (dopamine receptor D2): biochemical pActivity 6.24
- DRD3 (dopamine receptor D3): biochemical pActivity 6.92; cellular pActivity 7.23
- DRD4 (dopamine receptor D4): cellular pActivity 7.31
- HTR1A (5-hydroxytryptamine receptor 1A): biochemical pActivity 6.52; cellular pActivity 6.31
- HTR1B (5-hydroxytryptamine receptor 1B): cellular pActivity 5.11
- HTR2A (5-hydroxytryptamine receptor 2A): biochemical pActivity 6.92
- HTR2C (5-hydroxytryptamine receptor 2C): cellular pActivity 5.58
